microRNA set: regulation of glucocorticoid metabolic process
Species: Homo sapiens
Database: miEAA, miRPathDB GO Biological process mature

microRNAs (3):
hsa-miR-29c-3p, hsa-miR-4799-5p, hsa-miR-4690-5p
